Set: hsa-miR-4446-3p
Species: Homo sapiens
Database: Harmonizome dataset TargetScan Predicted Conserved microRNA Targets
Link: http://www.targetscan.org/cgi-bin/targetscan/vert_70/targetscan.cgi?mirg=hsa-miR-4446-3p
Set type: microRNA
Association: target gene-microRNA associations predicted using conserved miRNA seed sequences
Measurement: association by computational motif search

Genes (229):
PRKRIP1 CD3G FBXO11 BRCA1 FOXP2 FAM170B UBAP2L ZFAND5 CTNND1 MAP3K9 DNM3 SON DNAJB1 TUFT1 CELF1 LPGAT1 CTDSPL PDSS2 GIT1 RBM4B FAXDC2 ART5 FMNL1 TBC1D25 SC5D
CABLES1 PLEKHB1 HIF1AN ZNF217 MRPL22 DELE1 LSAMP SYNPO INSIG1 ZFYVE26 MINDY2 ANKRD52 GLG1 RALGPS1 GTPBP1 LAYN CAPRIN1 LRP6 ZSCAN2 PRELID1 CHRDL1 DEDD SSTR1 USP50 NAALADL1
CSRP1 NFIX IQSEC2 ATPAF1 CLCN5 PRKAG3 TANC2 CDX1 NR5A1 TACC1 ARFGAP2 CEMIP CYB561A3 SLC35A4 IPO9 SLAIN2 DIRAS2 GALNT16 CELF4 CASK PPP2R5E ZBTB11 ZNF385A PKIA SMARCC2
KCTD7 EIF5A LZTS3 LRP3 OAS3 ZNF629 KCTD20 MLEC CLIP3 NGFR POMT2 RABL3 SIX5 GAN AMD1 ABCG4 NRXN2 GNAT1 MXD4 TNS2 CCDC141 UBE2Q1 NCBP3 FGF11 TTLL3
ZNF710 NFIB TCF7L2 SMG7 IL2 PIK3AP1 ZZEF1 IFNAR2 GPX3 EHD2 TRAF4 WDTC1 CCDC9 EDC3 TMEM150A CTDP1 SYVN1 EPHA10 NXF1 KIF3C NPLOC4 CYBRD1 SHF PTPRF PACS1
GAS7 SOX7 TNFRSF25 ATXN3 C2CD2 ARPC4-TTLL3 GABPA MOSMO IPO5 THRA LRATD1 HSPB6 RAB11FIP5 USH1G MRGPRF GHRHR KPNA6 MAZ USF2 CPLX2 GRN CALM3 SYTL4 ACVR1B ST8SIA2
DIAPH1 SMPD3 RAB4B MAP1A AUP1 USP13 DHDDS CD6 SLC7A6 MEX3A NFIA KLC2 TMEM231 STK32B MAPK4 MARCHF3 FAM169BP DNAJC15 NPTX1 ARHGAP39 SIPA1L3 CNIH2 TMPRSS4 SMG6 ARRB1
LIMD2 CHST3 PAQR4 ESRRG SSH2 PBX2 LRCH1 KCNJ11 CD4 MRAS PPP1R16B SGSM2 TARDBP ABCD1 UBE2W ATXN7L3 CDC42BPA ATF7 NKIRAS2 TNKS PRRC2B ATG13 HMG20A LARP1 STK40
LIFR RBM14 KDM5A SP4 UTP25 APOOL PDE4D MTF1 JDP2 PDK3 SRCIN1 ZNRF1 FAXC EPHB3 RORA RNF24 MAPT GATAD2B MDGA1 RIMKLA STK35 AFF2 PHF21A CYB561D1 NDOR1
SH3PXD2A TMEM185B KLHL18 NECTIN1
